Set: BL9499 (EYA4)
Species: Homo sapiens
Database: Harmonizome dataset NURSA Protein Complexes
Set type: protein complex
Association: protein-protein complex associations by identification of protein in complex recovered using IP-MS
Measurement: protein complex by immuno-precipitation followed by mass spectrometry

Genes (153):
ALDOA, KIF2A, HSPD1, HSPA5, ATXN2L, PIK3C2A, SEC23IP, CDC5L, UBA1, RFC2, NUDT5, NUMA1, TRIM28, SF3B3, RFC5, HSP90AA1, ACTB, RFC3, EXOSC2, RPS4X, DDX3Y, RAVER1, HSPA8, SIX4, RFC4,
RUVBL1, TP53BP1, TRIM21, EDC4, PRPF19, AIMP2, RPS3, SIX2, MDH2, SNRPB, TUBB4B, API5, VIM, TUBB, UBAP2L, PRR12, TPR, FUBP1, KHDRBS1, CAPRIN1, PCBP1, NPM1, MAD1L1, DDX39A, HSPA4,
CCT4, RACGAP1, YWHAE, TUBB2B, HNRNPU, RPLP0, HNRNPK, SEC31A, NUFIP2, ACTL6A, LMNA, SEC16A, HSPA6, FHL3, TRIP13, GTF2I, TUBB6, NCOR1, SIX5, RBBP5, IMPDH2, HCFC1, TARDBP, RBPMS, DCD,
EIF2S1, MCRS1, MTA2, GTF3C3, TOP2B, CCT8, RUVBL2, MYH9, HNRNPH1, CCAR2, SYNCRIP, PHGDH, TUBA1C, PRRC2C, PARP1, RPL3, POLDIP3, MKI67, ALYREF, HSP90AB1, PCBP2, HNRNPA1, EYA4, HNRNPM, PCMT1,
IARS1, SFPQ, DDX17, CNOT1, EFTUD2, FLNA, XRCC6, TUBB3, HSPA1A, SMARCC1, NUCLEOLIN, SMARCE1, EXOSC10, EIF4A1, QKI, WDR5, PBRM1, DDX6, DNAJC15, LSM12, PCMTD1, PRKDC, RPS3A, CPSF6, SEC13,
MTREX, RPL13, GATAD2B, DSP, CDK5, CLTC, RPL7A, SMARCB1, TOP2A, EEF1B2, SF3B2, RPSA, MATR3, BLOC1S4, RPL7, RPL14, NDRG1, CCT5, SF3A1, EIF4G2, EEF1A1, KIF23, C4A, HSPB1, DDX5,
EEF1G, TFG, RAB3GAP1
